# cellular response to amino acid starvation (GO:0034198)

Organism: Homo sapiens
Source: miEAA, GO Annotations indirect mature

microRNAs (1019):
hsa-miR-4773, hsa-miR-24-3p, hsa-miR-4480, hsa-miR-29c-3p, hsa-miR-539-5p, hsa-miR-1197, hsa-miR-130a-5p, hsa-miR-7113-3p, hsa-miR-1224-3p, hsa-miR-8060, hsa-miR-3135a, hsa-miR-8078, hsa-miR-5582-5p, hsa-miR-619-3p, hsa-miR-3175, hsa-miR-425-3p, hsa-miR-4652-3p, hsa-miR-645, hsa-miR-4659a-5p, hsa-miR-301b-3p, hsa-miR-1200, hsa-miR-302a-3p, hsa-miR-4469, hsa-miR-1262, hsa-miR-4297,
hsa-miR-4728-5p, hsa-miR-3662, hsa-miR-4421, hsa-miR-3942-3p, hsa-miR-4279, hsa-miR-6722-3p, hsa-miR-302e, hsa-miR-622, hsa-miR-6510-5p, hsa-miR-146b-3p, hsa-miR-4672, hsa-miR-1305, hsa-miR-374b-5p, hsa-miR-6833-3p, hsa-miR-503-5p, hsa-miR-4700-3p, hsa-miR-1185-1-3p, hsa-miR-193a-5p, hsa-miR-3612, hsa-miR-581, hsa-miR-5590-3p, hsa-miR-656-3p, hsa-miR-1233-5p, hsa-miR-6739-3p, hsa-miR-3665,
hsa-miR-3714, hsa-miR-193b-3p, hsa-miR-3689c, hsa-miR-7158-5p, hsa-miR-7974, hsa-miR-449b-3p, hsa-miR-421, hsa-miR-190a-3p, hsa-miR-152-3p, hsa-miR-6815-3p, hsa-miR-203a-3p, hsa-miR-4517, hsa-miR-4732-3p, hsa-miR-370-3p, hsa-miR-219a-1-3p, hsa-miR-208a-5p, hsa-let-7g-5p, hsa-miR-7109-5p, hsa-miR-2117, hsa-miR-3616-5p, hsa-miR-3192-5p, hsa-miR-548e-3p, hsa-miR-221-3p, hsa-miR-6805-5p, hsa-miR-34c-5p,
hsa-miR-4795-3p, hsa-miR-4784, hsa-miR-7111-3p, hsa-miR-6759-5p, hsa-miR-3150a-3p, hsa-miR-574-5p, hsa-miR-205-3p, hsa-miR-7162-3p, hsa-miR-6773-3p, hsa-miR-4436b-5p, hsa-miR-371a-5p, hsa-miR-767-3p, hsa-miR-4707-3p, hsa-miR-3926, hsa-miR-499a-5p, hsa-miR-6837-3p, hsa-miR-507, hsa-miR-8079, hsa-miR-1260b, hsa-miR-1250-3p, hsa-miR-6797-5p, hsa-miR-6506-5p, hsa-miR-4657, hsa-miR-6758-3p, hsa-miR-3169,
hsa-miR-34a-3p, hsa-miR-3912-5p, hsa-miR-3689a-3p, hsa-miR-4701-3p, hsa-miR-3928-3p, hsa-miR-487a-3p, hsa-miR-339-5p, hsa-miR-1279, hsa-miR-6786-3p, hsa-miR-374b-3p, hsa-miR-4698, hsa-miR-7159-3p, hsa-miR-651-5p, hsa-miR-6741-3p, hsa-miR-515-5p, hsa-miR-548aw, hsa-miR-133a-3p, hsa-miR-7154-5p, hsa-miR-3155a, hsa-miR-552-5p, hsa-miR-3617-3p, hsa-miR-192-5p, hsa-miR-19b-3p, hsa-miR-6817-3p, hsa-miR-526b-5p,
hsa-miR-372-5p, hsa-miR-6131, hsa-miR-7157-5p, hsa-let-7f-2-3p, hsa-miR-374c-5p, hsa-miR-6813-5p, hsa-miR-6765-5p, hsa-miR-892c-5p, hsa-miR-4804-3p, hsa-miR-3937, hsa-miR-29a-3p, hsa-miR-208b-5p, hsa-miR-520d-3p, hsa-miR-3196, hsa-miR-5683, hsa-miR-30c-2-3p, hsa-miR-625-5p, hsa-miR-4648, hsa-miR-4526, hsa-miR-143-3p, hsa-miR-6801-5p, hsa-miR-654-3p, hsa-miR-331-3p, hsa-miR-548aj-5p, hsa-miR-4643,
hsa-miR-5000-3p, hsa-miR-5191, hsa-miR-95-3p, hsa-miR-1226-3p, hsa-miR-6842-5p, hsa-miR-550a-3p, hsa-miR-30b-3p, hsa-miR-4722-5p, hsa-miR-3144-5p, hsa-miR-4756-5p, hsa-miR-875-5p, hsa-miR-642a-3p, hsa-miR-4719, hsa-let-7c-5p, hsa-miR-4273, hsa-miR-1238-3p, hsa-miR-6792-5p, hsa-miR-4775, hsa-miR-557, hsa-miR-6740-3p, hsa-miR-30b-5p, hsa-miR-4533, hsa-miR-154-5p, hsa-miR-8066, hsa-miR-3183,
hsa-miR-4779, hsa-miR-320a-3p, hsa-miR-365a-3p, hsa-miR-1245a, hsa-miR-320b, hsa-miR-143-5p, hsa-miR-371b-3p, hsa-miR-4420, hsa-miR-892b, hsa-miR-6886-3p, hsa-miR-7703, hsa-miR-4458, hsa-miR-4633-3p, hsa-miR-101-3p, hsa-miR-6819-5p, hsa-miR-4731-5p, hsa-miR-5571-5p, hsa-miR-3928-5p, hsa-miR-4673, hsa-miR-3158-5p, hsa-miR-1245b-3p, hsa-miR-4433b-5p, hsa-miR-3616-3p, hsa-miR-877-5p, hsa-miR-513a-5p,
hsa-miR-125a-5p, hsa-miR-665, hsa-miR-6798-5p, hsa-miR-664a-3p, hsa-miR-6780b-5p, hsa-miR-4286, hsa-miR-7107-3p, hsa-miR-92a-3p, hsa-miR-5590-5p, hsa-miR-3680-3p, hsa-miR-223-3p, hsa-miR-203a-5p, hsa-miR-6778-5p, hsa-miR-6124, hsa-miR-4254, hsa-miR-6853-5p, hsa-miR-548az-5p, hsa-miR-2115-5p, hsa-miR-548t-5p, hsa-miR-655-3p, hsa-miR-376c-5p, hsa-miR-196a-5p, hsa-miR-6807-5p, hsa-miR-4691-3p, hsa-miR-5196-5p,
hsa-miR-4751, hsa-miR-5093, hsa-miR-6504-3p, hsa-miR-6832-5p, hsa-miR-6749-5p, hsa-miR-744-5p, hsa-miR-6892-5p, hsa-miR-6809-3p, hsa-miR-6880-5p, hsa-miR-3659, hsa-miR-484, hsa-let-7f-5p, hsa-miR-3685, hsa-miR-126-5p, hsa-miR-148b-5p, hsa-miR-3650, hsa-miR-195-5p, hsa-miR-548av-3p, hsa-miR-6865-5p, hsa-miR-766-5p, hsa-miR-642b-3p, hsa-miR-583, hsa-miR-4503, hsa-miR-30d-5p, hsa-miR-5703,
hsa-miR-483-5p, hsa-miR-30c-5p, hsa-miR-4436b-3p, hsa-miR-499a-3p, hsa-miR-3688-5p, hsa-miR-337-3p, hsa-miR-4531, hsa-miR-31-5p, hsa-miR-3143, hsa-miR-4801, hsa-miR-1243, hsa-miR-202-5p, hsa-miR-3182, hsa-miR-1266-5p, hsa-miR-6509-3p, hsa-miR-455-3p, hsa-miR-21-5p, hsa-miR-3908, hsa-miR-873-3p, hsa-miR-4301, hsa-miR-4516, hsa-miR-345-5p, hsa-miR-29a-5p, hsa-miR-6838-5p, hsa-miR-4276,
hsa-miR-5681a, hsa-miR-6867-3p, hsa-miR-18a-3p, hsa-miR-4659a-3p, hsa-miR-3936, hsa-miR-644a, hsa-miR-4436a, hsa-miR-6832-3p, hsa-miR-1207-5p, hsa-miR-3614-3p, hsa-miR-7108-3p, hsa-miR-6871-3p, hsa-miR-1343-5p, hsa-miR-16-2-3p, hsa-miR-1827, hsa-miR-409-3p, hsa-miR-6808-5p, hsa-miR-3671, hsa-miR-561-3p, hsa-miR-485-5p, hsa-miR-6074, hsa-miR-4488, hsa-miR-6800-5p, hsa-miR-4487, hsa-miR-758-5p,
hsa-miR-496, hsa-miR-3139, hsa-miR-593-3p, hsa-miR-5190, hsa-miR-224-5p, hsa-miR-144-3p, hsa-miR-519d-3p, hsa-miR-6715b-5p, hsa-miR-449b-5p, hsa-miR-4685-3p, hsa-miR-498-5p, hsa-miR-520h, hsa-miR-6872-3p, hsa-miR-4661-3p, hsa-miR-660-3p, hsa-miR-450b-5p, hsa-miR-653-5p, hsa-miR-7161-5p, hsa-miR-8084, hsa-miR-4753-3p, hsa-miR-769-3p, hsa-miR-4720-3p, hsa-miR-4681, hsa-miR-505-5p, hsa-miR-542-3p,
hsa-miR-6818-5p, hsa-miR-4659b-3p, hsa-miR-1252-3p, hsa-miR-4418, hsa-miR-5584-3p, hsa-miR-302c-3p, hsa-miR-18a-5p, hsa-miR-3605-5p, hsa-miR-134-3p, hsa-miR-6849-3p, hsa-miR-95-5p, hsa-miR-6804-3p, hsa-miR-4257, hsa-miR-4310, hsa-miR-6884-5p, hsa-miR-4635, hsa-miR-302b-5p, hsa-miR-1273h-5p, hsa-miR-4781-3p, hsa-miR-558, hsa-miR-6735-5p, hsa-miR-4735-5p, hsa-miR-3188, hsa-miR-323a-5p, hsa-miR-4691-5p,
hsa-miR-185-3p, hsa-miR-570-3p, hsa-miR-6790-3p, hsa-miR-499b-5p, hsa-miR-92a-2-5p, hsa-miR-365b-3p, hsa-miR-1268b, hsa-miR-4646-5p, hsa-miR-298, hsa-miR-6858-5p, hsa-miR-515-3p, hsa-miR-3609, hsa-miR-6804-5p, hsa-miR-15a-5p, hsa-miR-1244, hsa-miR-32-3p, hsa-miR-3153, hsa-miR-16-5p, hsa-miR-6825-5p, hsa-miR-4650-3p, hsa-miR-4519, hsa-miR-182-5p, hsa-miR-1255b-5p, hsa-miR-323a-3p, hsa-miR-6848-3p,
hsa-miR-127-5p, hsa-miR-6803-3p, hsa-miR-5589-3p, hsa-miR-1299, hsa-miR-6753-5p, hsa-miR-5572, hsa-miR-3155b, hsa-miR-502-3p, hsa-miR-5003-5p, hsa-miR-1908-5p, hsa-miR-5587-5p, hsa-miR-4716-5p, hsa-miR-149-3p, hsa-miR-3689b-3p, hsa-miR-6894-5p, hsa-miR-6794-5p, hsa-miR-302d-3p, hsa-miR-7160-5p, hsa-miR-1185-2-3p, hsa-miR-4796-3p, hsa-miR-6891-5p, hsa-miR-373-3p, hsa-miR-411-5p, hsa-miR-4330, hsa-miR-433-3p,
hsa-miR-4475, hsa-miR-6761-5p, hsa-miR-125b-2-3p, hsa-miR-4295, hsa-miR-3929, hsa-miR-3606-3p, hsa-miR-4680-5p, hsa-miR-6508-5p, hsa-miR-499b-3p, hsa-miR-3173-3p, hsa-miR-3689d, hsa-miR-520b-3p, hsa-miR-4682, hsa-miR-508-5p, hsa-miR-5699-3p, hsa-miR-130b-5p, hsa-miR-30a-5p, hsa-miR-130b-3p, hsa-let-7a-5p, hsa-miR-5008-5p, hsa-miR-429, hsa-miR-5694, hsa-miR-5092, hsa-miR-6795-5p, hsa-miR-3925-3p,
hsa-miR-302f, hsa-miR-6752-5p, hsa-miR-21-3p, hsa-miR-6843-3p, hsa-miR-520c-3p, hsa-miR-520g-3p, hsa-miR-2467-3p, hsa-miR-6895-5p, hsa-miR-200b-3p, hsa-miR-615-5p, hsa-miR-766-3p, hsa-miR-6806-3p, hsa-miR-363-3p, hsa-miR-6876-5p, hsa-miR-377-5p, hsa-miR-203b-3p, hsa-miR-520a-3p, hsa-miR-4455, hsa-miR-3668, hsa-miR-23c, hsa-miR-1910-3p, hsa-miR-30e-5p, hsa-miR-6756-3p, hsa-miR-3680-5p, hsa-miR-519e-5p,
hsa-miR-194-5p, hsa-miR-4723-3p, hsa-miR-1304-5p, hsa-miR-6847-5p, hsa-miR-7114-5p, hsa-miR-26b-5p, hsa-miR-4741, hsa-miR-650, hsa-miR-548z, hsa-miR-33a-3p, hsa-miR-5011-5p, hsa-miR-208a-3p, hsa-miR-106b-5p, hsa-miR-6859-3p, hsa-miR-4747-5p, hsa-miR-2277-3p, hsa-miR-371b-5p, hsa-miR-6508-3p, hsa-miR-3126-3p, hsa-miR-6763-5p, hsa-miR-4697-5p, hsa-miR-29b-3p, hsa-miR-4689, hsa-miR-6500-5p, hsa-miR-146b-5p,
hsa-miR-1268a, hsa-miR-637, hsa-miR-4317, hsa-miR-616-5p, hsa-miR-4633-5p, hsa-miR-4261, hsa-miR-92a-1-5p, hsa-miR-548f-5p, hsa-miR-6887-3p, hsa-miR-5581-5p, hsa-miR-4482-3p, hsa-miR-6815-5p, hsa-miR-4769-5p, hsa-miR-5088-3p, hsa-miR-181a-5p, hsa-miR-494-3p, hsa-miR-3613-3p, hsa-miR-4718, hsa-miR-9-3p, hsa-miR-122b-3p, hsa-miR-4504, hsa-miR-205-5p, hsa-miR-1470, hsa-miR-132-3p, hsa-miR-1205,
hsa-miR-940, hsa-miR-183-5p, hsa-miR-4660, hsa-miR-193a-3p, hsa-miR-4476, hsa-miR-3135b, hsa-miR-199a-3p, hsa-miR-4296, hsa-miR-378a-3p, hsa-miR-4433a-3p, hsa-miR-4282, hsa-miR-299-5p, hsa-miR-181b-2-3p, hsa-miR-3657, hsa-miR-138-2-3p, hsa-miR-3681-3p, hsa-miR-197-3p, hsa-miR-6733-5p, hsa-miR-639, hsa-miR-3180-3p, hsa-miR-3652, hsa-miR-4518, hsa-miR-6753-3p, hsa-miR-548d-3p, hsa-miR-7114-3p,
hsa-miR-4697-3p, hsa-miR-504-3p, hsa-miR-6893-3p, hsa-miR-1248, hsa-miR-2110, hsa-miR-219b-3p, hsa-miR-451a, hsa-miR-7847-3p, hsa-miR-4732-5p, hsa-miR-6734-3p, hsa-miR-4724-5p, hsa-miR-4464, hsa-miR-450a-2-3p, hsa-miR-6779-5p, hsa-miR-5787, hsa-miR-6736-5p, hsa-miR-548m, hsa-miR-7843-5p, hsa-miR-15b-5p, hsa-miR-6883-5p, hsa-miR-99a-5p, hsa-miR-506-3p, hsa-miR-4281, hsa-miR-4289, hsa-miR-8067,
hsa-miR-210-3p, hsa-miR-576-5p, hsa-miR-519a-3p, hsa-miR-6501-3p, hsa-miR-384, hsa-miR-1277-5p, hsa-miR-149-5p, hsa-miR-6788-5p, hsa-miR-6846-3p, hsa-miR-218-2-3p, hsa-miR-449a, hsa-miR-342-3p, hsa-miR-513a-3p, hsa-miR-130a-3p, hsa-miR-4668-5p, hsa-miR-6888-3p, hsa-miR-6771-5p, hsa-miR-4322, hsa-miR-128-3p, hsa-miR-509-3-5p, hsa-miR-8063, hsa-miR-640, hsa-miR-3973, hsa-miR-3654, hsa-miR-6791-3p,
hsa-miR-34a-5p, hsa-miR-98-5p, hsa-miR-4712-3p, hsa-miR-519b-3p, hsa-miR-6512-3p, hsa-miR-1468-3p, hsa-miR-4632-3p, hsa-miR-4675, hsa-miR-7158-3p, hsa-miR-6796-5p, hsa-miR-3924, hsa-miR-32-5p, hsa-miR-5685, hsa-miR-4695-3p, hsa-miR-6882-5p, hsa-miR-6857-3p, hsa-miR-657, hsa-miR-6854-5p, hsa-miR-6855-5p, hsa-miR-548ac, hsa-miR-4258, hsa-miR-6816-5p, hsa-miR-6732-5p, hsa-miR-633, hsa-miR-513c-3p,
hsa-miR-27a-3p, hsa-miR-186-5p, hsa-miR-6862-5p, hsa-miR-6868-3p, hsa-miR-5100, hsa-miR-670-3p, hsa-miR-1301-3p, hsa-miR-4748, hsa-miR-215-5p, hsa-miR-454-5p, hsa-miR-6752-3p, hsa-miR-7156-5p, hsa-miR-652-3p, hsa-miR-4500, hsa-miR-4777-3p, hsa-miR-200c-3p, hsa-miR-4658, hsa-miR-4652-5p, hsa-miR-488-3p, hsa-miR-6857-5p, hsa-miR-573, hsa-miR-3121-3p, hsa-miR-5697, hsa-miR-4260, hsa-miR-548x-5p,
hsa-miR-6516-3p, hsa-miR-93-5p, hsa-miR-4725-5p, hsa-miR-6873-3p, hsa-miR-216a-3p, hsa-miR-6810-5p, hsa-miR-297, hsa-miR-3660, hsa-miR-7151-3p, hsa-miR-4284, hsa-miR-4271, hsa-miR-548e-5p, hsa-miR-4708-5p, hsa-miR-6895-3p, hsa-miR-4325, hsa-miR-6785-5p, hsa-miR-4649-3p, hsa-miR-1229-3p, hsa-miR-493-5p, hsa-miR-615-3p, hsa-miR-520e-3p, hsa-miR-376b-5p, hsa-miR-6780a-5p, hsa-miR-767-5p, hsa-miR-590-3p,
hsa-miR-7852-3p, hsa-miR-663a, hsa-miR-106a-3p, hsa-miR-1537-5p, hsa-miR-5584-5p, hsa-miR-6788-3p, hsa-miR-1257, hsa-miR-4265, hsa-miR-148b-3p, hsa-miR-454-3p, hsa-miR-1255a, hsa-miR-3157-5p, hsa-miR-6088, hsa-miR-4287, hsa-miR-129-5p, hsa-miR-18b-3p, hsa-miR-148a-5p, hsa-miR-3672, hsa-miR-942-5p, hsa-miR-3152-3p, hsa-miR-3920, hsa-miR-512-5p, hsa-miR-6128, hsa-miR-4434, hsa-miR-6888-5p,
hsa-miR-107, hsa-miR-3170, hsa-miR-6499-3p, hsa-miR-431-5p, hsa-miR-4659b-5p, hsa-miR-769-5p, hsa-let-7b-5p, hsa-miR-302c-5p, hsa-miR-3192-3p, hsa-miR-3159, hsa-miR-3127-3p, hsa-miR-548ah-5p, hsa-miR-1321, hsa-miR-4768-5p, hsa-miR-335-5p, hsa-miR-25-3p, hsa-miR-377-3p, hsa-miR-582-5p, hsa-miR-204-3p, hsa-miR-1237-5p, hsa-miR-5047, hsa-miR-4514, hsa-miR-302b-3p, hsa-miR-4690-3p, hsa-miR-20a-5p,
hsa-miR-4695-5p, hsa-miR-6516-5p, hsa-miR-6515-5p, hsa-miR-329-3p, hsa-miR-6720-5p, hsa-miR-214-3p, hsa-miR-4483, hsa-miR-28-5p, hsa-miR-2355-5p, hsa-miR-6800-3p, hsa-miR-3622a-3p, hsa-miR-6783-5p, hsa-miR-5197-5p, hsa-let-7e-5p, hsa-miR-7110-5p, hsa-miR-676-5p, hsa-miR-1307-3p, hsa-miR-4253, hsa-miR-148a-3p, hsa-miR-4793-3p, hsa-miR-6503-5p, hsa-miR-6802-5p, hsa-miR-328-3p, hsa-miR-425-5p, hsa-miR-4252,
hsa-miR-3160-3p, hsa-miR-589-3p, hsa-miR-335-3p, hsa-miR-939-5p, hsa-miR-6812-5p, hsa-miR-7973, hsa-miR-100-5p, hsa-miR-3927-3p, hsa-miR-548bb-3p, hsa-miR-4632-5p, hsa-miR-511-3p, hsa-miR-4769-3p, hsa-miR-5692a, hsa-miR-367-3p, hsa-miR-6831-5p, hsa-miR-4721, hsa-miR-6874-5p, hsa-miR-3663-5p, hsa-miR-5000-5p, hsa-miR-4645-5p, hsa-miR-5196-3p, hsa-miR-6500-3p, hsa-miR-3150b-3p, hsa-miR-497-5p, hsa-miR-378a-5p,
hsa-miR-6737-5p, hsa-miR-8085, hsa-miR-6785-3p, hsa-miR-6873-5p, hsa-miR-6789-3p, hsa-miR-6827-5p, hsa-miR-1296-3p, hsa-miR-4314, hsa-miR-548c-3p, hsa-miR-576-3p, hsa-miR-3658, hsa-miR-195-3p, hsa-miR-4269, hsa-miR-23b-3p, hsa-miR-544b, hsa-miR-6893-5p, hsa-miR-4266, hsa-miR-4762-3p, hsa-miR-3646, hsa-miR-27b-3p, hsa-miR-1184, hsa-miR-6085, hsa-miR-592, hsa-miR-6883-3p, hsa-miR-4505,
hsa-miR-888-3p, hsa-miR-5580-5p, hsa-miR-198, hsa-miR-1909-3p, hsa-miR-1911-3p, hsa-miR-145-5p, hsa-miR-6721-5p, hsa-miR-8068, hsa-miR-6777-3p, hsa-miR-33b-5p, hsa-miR-4667-3p, hsa-miR-569, hsa-miR-4790-3p, hsa-miR-6765-3p, hsa-miR-4789-3p, hsa-miR-4739, hsa-miR-4669, hsa-miR-1972, hsa-miR-4640-5p, hsa-miR-501-3p, hsa-miR-423-3p, hsa-miR-4703-5p, hsa-miR-4527, hsa-miR-448, hsa-miR-495-5p,
hsa-miR-3168, hsa-miR-219a-2-3p, hsa-miR-218-5p, hsa-miR-548au-3p, hsa-miR-1249-5p, hsa-miR-193b-5p, hsa-miR-155-5p, hsa-miR-4291, hsa-miR-199b-5p, hsa-miR-6814-5p, hsa-miR-7850-5p, hsa-miR-6809-5p, hsa-miR-1180-5p, hsa-miR-1283, hsa-miR-4776-3p, hsa-miR-3191-3p, hsa-miR-641, hsa-miR-5698, hsa-miR-6851-5p, hsa-miR-4268, hsa-miR-6887-5p, hsa-miR-6077, hsa-miR-4639-3p, hsa-miR-875-3p, hsa-miR-424-5p,
hsa-miR-3617-5p, hsa-miR-6769b-3p, hsa-miR-34b-3p, hsa-miR-302d-5p, hsa-miR-7110-3p, hsa-miR-124-3p, hsa-miR-4324, hsa-miR-2053, hsa-miR-6869-5p, hsa-miR-4766-3p, hsa-miR-103a-3p, hsa-miR-5693, hsa-miR-4692, hsa-miR-10a-5p, hsa-miR-212-3p, hsa-miR-96-5p, hsa-miR-6787-5p, hsa-miR-202-3p, hsa-miR-1288-5p, hsa-miR-6879-5p, hsa-miR-7851-3p, hsa-miR-509-5p, hsa-miR-486-3p, hsa-miR-585-3p, hsa-miR-4703-3p,
hsa-miR-1225-3p, hsa-miR-99b-5p, hsa-miR-4726-5p, hsa-miR-146a-5p, hsa-miR-6821-3p, hsa-miR-4524b-5p, hsa-miR-4654, hsa-miR-133b, hsa-miR-4537, hsa-miR-22-3p, hsa-miR-196b-5p, hsa-miR-765, hsa-miR-4438, hsa-miR-140-3p, hsa-miR-548s, hsa-miR-1288-3p, hsa-miR-6806-5p, hsa-miR-6864-3p, hsa-miR-4717-3p, hsa-miR-6808-3p, hsa-miR-147a, hsa-miR-4638-5p, hsa-let-7d-5p, hsa-miR-3190-5p, hsa-miR-514a-3p,
hsa-miR-938, hsa-miR-6856-3p, hsa-miR-6875-3p, hsa-miR-4770, hsa-miR-23a-3p, hsa-miR-519c-3p, hsa-miR-4755-3p, hsa-miR-578, hsa-miR-1271-5p, hsa-miR-6790-5p, hsa-miR-548u, hsa-miR-3666, hsa-miR-1303, hsa-miR-3942-5p, hsa-miR-561-5p, hsa-miR-1825, hsa-miR-372-3p, hsa-miR-3133, hsa-miR-4491, hsa-miR-510-5p, hsa-miR-3664-3p, hsa-miR-567, hsa-miR-6739-5p, hsa-miR-7704, hsa-miR-6792-3p,
hsa-miR-4762-5p, hsa-miR-4761-3p, hsa-miR-493-3p, hsa-miR-606, hsa-miR-33a-5p, hsa-miR-3163, hsa-miR-5586-5p, hsa-miR-4768-3p, hsa-miR-17-5p, hsa-miR-4529-5p, hsa-miR-223-5p, hsa-miR-3180, hsa-miR-373-5p, hsa-miR-222-3p, hsa-miR-572, hsa-miR-4795-5p, hsa-miR-1237-3p, hsa-miR-3915, hsa-miR-891a-3p, hsa-miR-6086, hsa-miR-548h-3p, hsa-miR-374a-5p, hsa-miR-6840-3p, hsa-miR-4731-3p, hsa-miR-3910,
hsa-miR-3202, hsa-miR-5186, hsa-miR-4716-3p, hsa-miR-7856-5p, hsa-miR-6878-5p, hsa-miR-6513-3p, hsa-miR-888-5p, hsa-let-7i-5p, hsa-miR-6874-3p, hsa-miR-92b-3p, hsa-miR-328-5p, hsa-miR-3157-3p, hsa-miR-584-5p, hsa-miR-8485, hsa-miR-216b-5p, hsa-miR-301a-3p, hsa-miR-375-3p, hsa-miR-4280, hsa-miR-181b-3p, hsa-miR-3663-3p, hsa-miR-6885-5p, hsa-miR-6829-3p, hsa-miR-5682, hsa-miR-6731-5p, hsa-miR-3614-5p,
hsa-miR-6845-3p, hsa-miR-1293, hsa-miR-651-3p, hsa-miR-4778-3p, hsa-miR-548g-3p, hsa-miR-4267, hsa-miR-519e-3p, hsa-miR-4478, hsa-miR-491-5p, hsa-miR-142-5p, hsa-miR-4290, hsa-miR-6799-5p, hsa-miR-5680, hsa-miR-30c-1-3p, hsa-miR-4524a-5p, hsa-miR-17-3p, hsa-miR-19a-3p, hsa-miR-4763-3p, hsa-miR-4329, hsa-miR-520f-3p, hsa-miR-4999-5p, hsa-miR-6768-5p, hsa-miR-6505-5p, hsa-miR-106a-5p, hsa-miR-607,
hsa-miR-6740-5p, hsa-miR-199a-5p, hsa-miR-3927-5p, hsa-miR-6882-3p, hsa-miR-6867-5p, hsa-miR-511-5p, hsa-miR-6830-5p, hsa-miR-3622b-3p, hsa-miR-4499, hsa-miR-4422, hsa-miR-4305, hsa-miR-526b-3p, hsa-miR-4677-5p, hsa-miR-497-3p, hsa-miR-668-3p, hsa-miR-585-5p, hsa-miR-6089, hsa-miR-619-5p, hsa-miR-4474-3p, hsa-miR-6818-3p, hsa-miR-4430, hsa-miR-5009-3p, hsa-miR-3187-3p, hsa-miR-5195-3p, hsa-miR-6841-5p,
hsa-miR-181b-5p, hsa-miR-513b-3p, hsa-miR-506-5p, hsa-miR-122-5p, hsa-miR-4743-3p, hsa-miR-20b-5p, hsa-miR-6828-3p, hsa-miR-708-5p, hsa-miR-208b-3p, hsa-miR-185-5p, hsa-miR-501-5p, hsa-miR-3148, hsa-miR-548g-5p, hsa-miR-154-3p, hsa-miR-6511a-5p, hsa-miR-4725-3p, hsa-miR-10b-5p, hsa-miR-6779-3p, hsa-miR-504-5p
